Organism: Drosophila melanogaster
Source: FlyBase gene groups

Members (9):
- PolI (DNA polymerase iota)
- Rev1 (DNA polymerase Rev1)
- PolQ (DNA polymerase theta)
- PolA1 (DNA polymerase alpha subunit 1)
- PolH (DNA polymerase eta)
- PolZ1 (DNA polymerase zeta subunit 1)
- PolE1 (DNA polymerase epsilon subunit 1)
- PolG1 (DNA polymerase gamma subunit 1)
- PolD1 (DNA polymerase delta subunit 1)

Gene group: Dna polymerase catalytic subunits (DNAPOL-C)
Identifier: FBgg0001247
Parent terms: subgroup of Nucleotidyltransferases (NUTF)
